# cementum mineralization

Organism: Sus scrofa
Source: Gene Ontology annotations
Aspect: biological process
Evidence codes: IEA electronic annotation

The process in which calcium salts, mainly carbonated hydroxyapatite, are deposited into the initial acellular cementum.

Genes annotated directly (1):
- ANKH (ANKH inorganic pyrophosphate transport regulator): involved in, IEA

Identifier: GO:0071529
Parent terms: is a tooth mineralization
